# non-syndromic X-linked intellectual disability 101

Organism: Rattus norvegicus
Source: Rat Genome Database disease ontology annotations
Evidence codes: ISO sequence orthology

A non-syndromic X-linked intellectual disability characterized by global developmental delay that has material basis in hemizygous mutation in the MID2 gene on chromosome Xq22.3.

Genes annotated directly (1):
- Mid2 (midline 2): ISO from OMIM; ISO from ClinVar PMID:25741868

Identifier: DOID:0112048
Synonyms: INTELLECTUAL DISABILITY, X-LINKED 101; MID2-RELATED CONDITION; MRX101; XLID101; X-linked intellectual developmental disorder 101; X-linked mental retardation 101
Parent terms: is a non-syndromic X-linked intellectual disability; is a X-linked recessive disease
